Organism: Gallus gallus
Source: Gene Ontology annotations
Aspect: biological process
Evidence codes: IEA electronic annotation; ISS sequence or structural similarity

Genes annotated directly (2):
- ANXA1 (annexin A1): involved in, IEA; ISS
- PTPN22 (protein tyrosine phosphatase non-receptor type 22): involved in, IEA

Further genes annotated to more specific terms (79):
A0A8V0X7R9, ABL1, ADAM10, ADAM17, ADAM8, ANO6, APP, ASCL2, BCR, BST1, C1QBP, C5, CALR, CCN3, CCR2, CCR5, CD74, CD81, CD9, CD99, CHST2, CMKLR1, CREB3L4, CSF1R, DAPK2,
DNM1L, DOCK8, DUSP1, EDN2, EDN3, F7, FADD, FUT4, FUT7, GAS6, GCNT1, IL12A, ITGB3, JAM2, JAM3, LGALS3, LGMN, LRCH1, LYVE1, MADCAM1, MCU, MIF, MOSPD2, MPP1, MSN,
MSTN, MTUS1, NCKAP1L, P2RY12, P4HB, PGF, PLA2G7, PLCB1, PLVAP, PTK2B, RAC1, RAC2, RIPOR2, S100A14, SLC8B1, SLIT2, ST3GAL4, STAP1, STK10, STK39, SWAP70, THY1, TNFAIP6, TREM2, TRPV4,
VEGFA, VEGFC, WNK1, XG

GO term: regulation of leukocyte migration
Any process that modulates the frequency, rate, or extent of leukocyte migration.
Identifier: GO:0002685
Synonyms: regulation of immune cell migration; regulation of leucocyte migration
Parent terms: is a regulation of immune system process; is a regulation of cell migration
Regulates: regulates leukocyte migration
Child terms with annotated genes: negative regulation of leukocyte migration (11); positive regulation of leukocyte migration (52); regulation of leukocyte chemotaxis (47); regulation of cellular extravasation (15); regulation of mononuclear cell migration (49); regulation of neutrophil migration (19); regulation of eosinophil migration (1)
